Organism: Homo sapiens
Source: KEA3, STRING.bind library
Content: physical partners from STRING

Interacting proteins (104):
- A1BG-AS1 (A1BG antisense RNA 1)
- ADCY1 (adenylate cyclase 1)
- ADCY10 (adenylate cyclase 10)
- ADCY2 (adenylate cyclase 2)
- ADCY3 (adenylate cyclase 3)
- ADCY4 (adenylate cyclase 4)
- ADCY5 (adenylate cyclase 5)
- ADCY6 (adenylate cyclase 6)
- ADCY7 (adenylate cyclase 7)
- ADCY8 (adenylate cyclase 8)
- ADCY9 (adenylate cyclase 9)
- ADRB2 (adrenoceptor beta 2)
- AGT (angiotensinogen)
- AKAP1 (A-kinase anchoring protein 1)
- AKAP10 (A-kinase anchoring protein 10)
- AKAP11 (A-kinase anchoring protein 11)
- AKAP13 (A-kinase anchoring protein 13)
- AKAP14 (A-kinase anchoring protein 14)
- AKAP4 (A-kinase anchoring protein 4)
- AKAP5 (A-kinase anchoring protein 5)
- AKAP7 (A-kinase anchoring protein 7)
- AKAP8 (A-kinase anchoring protein 8)
- AKAP9 (A-kinase anchoring protein 9)
- CCL11 (C-C motif chemokine ligand 11)
- CCL4 (C-C motif chemokine ligand 4)
- CDK5RAP2 (CDK5 regulatory subunit associated protein 2)
- CFTR (CF transmembrane conductance regulator)
- CNBD2 (cyclic nucleotide binding domain containing 2)
- CSNK1A1 (casein kinase 1 alpha 1)
- CSNK1A1L (casein kinase 1 alpha 1 like)
- CSNK1D (casein kinase 1 delta)
- CSNK1E (casein kinase 1 epsilon)
- CSNK1G1 (casein kinase 1 gamma 1)
- CSNK1G2 (casein kinase 1 gamma 2)
- CSNK1G3 (casein kinase 1 gamma 3)
- CXCL12 (C-X-C motif chemokine ligand 12)
- DCAF7 (DDB1 and CUL4 associated factor 7)
- DYRK1A (dual specificity tyrosine phosphorylation regulated kinase 1A)
- EDN1 (endothelin 1)
- EZR (ezrin)
- F2 (coagulation factor II, thrombin)
- GLI1 (GLI family zinc finger 1)
- GLI2 (GLI family zinc finger 2)
- GLI3 (GLI family zinc finger 3)
- GNB1 (G protein subunit beta 1)
- GNGT1 (G protein subunit gamma transducin 1)
- GSK3A (glycogen synthase kinase 3 alpha)
- GSK3B (glycogen synthase kinase 3 beta)
- HSP90AA1 (heat shock protein 90 alpha family class A member 1)
- HSP90AB1 (heat shock protein 90 alpha family class B member 1)
- IQCB1 (IQ motif containing B1)
- IQGAP1 (IQ motif containing GTPase activating protein 1)
- LRRK2 (leucine rich repeat kinase 2)
- MAPRE1 (microtubule associated protein RP/EB family member 1)
- NCAPD2 (non-SMC condensin I complex subunit D2)
- NEK2 (NIMA related kinase 2)
- NF1 (neurofibromin 1)
- NFKB1 (nuclear factor kappa B subunit 1)
- NGF (nerve growth factor)
- NGFR (nerve growth factor receptor)
- NHERF1 (NHERF family PDZ scaffold protein 1)
- NR3C1 (nuclear receptor subfamily 3 group C member 1)
- PASK (PAS domain containing serine/threonine kinase)
- PDE4DIP (phosphodiesterase 4D interacting protein)
- PHLPP2 (PH domain and leucine rich repeat protein phosphatase 2)
- PKN1 (protein kinase N1)
- PPP1CA (protein phosphatase 1 catalytic subunit alpha)
- PPP2R1A (protein phosphatase 2 scaffold subunit Aalpha)
- PPP2R5D (protein phosphatase 2 regulatory subunit B'delta)
- PRKAA1 (protein kinase AMP-activated catalytic subunit alpha 1)
- PRKAA2 (protein kinase AMP-activated catalytic subunit alpha 2)
- PRKACA (protein kinase cAMP-activated catalytic subunit alpha)
- PRKACG (protein kinase cAMP-activated catalytic subunit gamma)
- PRKAG1 (protein kinase AMP-activated non-catalytic subunit gamma 1)
- PRKAR1A (protein kinase cAMP-dependent type I regulatory subunit alpha)
- PRKAR1B (protein kinase cAMP-dependent type I regulatory subunit beta)
- PRKAR2A (protein kinase cAMP-dependent type II regulatory subunit alpha)
- PRKAR2B (protein kinase cAMP-dependent type II regulatory subunit beta)
- PRKCE (protein kinase C epsilon)
- PSEN1 (presenilin 1)
- RELA (RELA proto-oncogene, NF-kB subunit)
- ROBO2 (roundabout guidance receptor 2)
- RPS27A (ribosomal protein S27a)
- RPS6KB1 (ribosomal protein S6 kinase B1)
- RPS6KB2 (ribosomal protein S6 kinase B2)
- SGK1 (serum/glucocorticoid regulated kinase 1)
- SGK2 (serum/glucocorticoid regulated kinase 2)
- SGK3 (serum/glucocorticoid regulated kinase family member 3)
- SRSF1 (serine and arginine rich splicing factor 1)
- STK32A (serine/threonine kinase 32A)
- STK32B (serine/threonine kinase 32B)
- STK32C (serine/threonine kinase 32C)
- STK36 (serine/threonine kinase 36)
- TP73 (tumor protein p73)
- TRAP1 (TNF receptor associated protein 1)
- ULK4 (unc-51 like kinase 4)
- VAPA (VAMP associated protein A)
- VAPB (VAMP associated protein B and C)
- YWHAB (tyrosine 3-monooxygenase/tryptophan 5-monooxygenase activation protein beta)
- YWHAE (tyrosine 3-monooxygenase/tryptophan 5-monooxygenase activation protein epsilon)
- YWHAG (tyrosine 3-monooxygenase/tryptophan 5-monooxygenase activation protein gamma)
- YWHAH (tyrosine 3-monooxygenase/tryptophan 5-monooxygenase activation protein eta)
- YWHAQ (tyrosine 3-monooxygenase/tryptophan 5-monooxygenase activation protein theta)
- YWHAZ (tyrosine 3-monooxygenase/tryptophan 5-monooxygenase activation protein zeta)

Kinase: PRKACB (protein kinase cAMP-activated catalytic subunit beta)
